Phenotype: brainstem
Species: Danio rerio
Database: ZFIN single-gene phenotypes, by affected structure or process
Description: Multi-tissue structure that has as its parts the medulla oblongata of the hindbrain and the tegmentum of the midbrain.
Identifier: ZFA:0001707
Parent terms: is a anatomical entity; is a multi-tissue structure; part of central nervous system
Child terms with annotated genes: tegmentum (35); brainstem and spinal white matter (29); medulla oblongata (123)
Aspect: zebrafish anatomy

Genes whose perturbation gives this phenotype (4):
- ift54 (intraflagellar transport 54): (motile cilium absent) traf3ip1<tp49d/tp49d> ZDB-PUB-240613-8; (9+0 non-motile cilium absence of anatomical entity) traf3ip1<tp49d/tp49d> ZDB-PUB-240613-8; (motile cilium absence of anatomical entity) traf3ip1<tp49d/tp49d> ZDB-PUB-240613-8; 2 more
- ccm2 (CCM2 scaffold protein): (morphology) y1Tg + CRISPR1-ccm2 + CRISPR2-ccm2 + CRISPR3-ccm2 + CRISPR4-ccm2 ZDB-PUB-210521-4
- pgap3 (post-GPI attachment to proteins phospholipase 3): (malformed) AB + MO1-pgap3 + MO4-tp53 ZDB-PUB-200731-13
- tbc1d23 (TBC1 domain family, member 23): (decreased size) AB + MO2-tbc1d23 ZDB-PUB-170822-8; (decreased size) AB + MO1-tbc1d23 ZDB-PUB-170822-8; (morphology) rw0130aTg + MO1-tbc1d23 ZDB-PUB-170822-8

Further genes annotated to more specific terms (158):
cnr1, hmx4, mib1, rtn4b, rplp2b, phox2a, ap1g2, fgf8a, nes, uhi, pals1a, tpp1, hdac1, fbln5, cdh2, fgfr1a, olfm2a, nr0b1, pbx4, txnb, cdnf, tph2, dla, epha4a, ccnk,
gjd1a, kcnab2b, coasy, rras, neo1a, hoxb1b, lot, rgs4, agrn, kiss1, cdh11, robo2, rest, hmgcrb, rps8a, cyp19a1a, ptf1a, atp13a2, tcf7l1b, vps11, dusp6, chn1, pitx3, aldh1a2, myrf,
sema3d, scrib, slc2a1a, rcor1, chmp1a, unm_m569, kdm6a, gli2b, mia2, dpysl2b, cacng2a, etfa, slc7a6os, disp1, med12, pank2, kdm6al, nhsl1b, slc2a2, ints1, zdhhc17, hoxb1a, wif1, ednraa, dusp2,
mdga2a, fmr1, mapk8ip3, lama1, hmgcs1, pink1, fbxo5, nbeaa, nop56, fntb, gabra2a, fezf2, rps15a, cep55l, gsx2, prkci, mycbp2, gjd2a, l1camb, end, npy, casr, prdm1a, vangl2, cert1a,
olig2, pcdh17, dolk, notch1a, rps19, foxh1, ccsapb, appb, rbm7, l1cama, lingo1b, tjp1b, fzd3a, rpl38, kifbp, tfap2a, wfs1b, reln, lamb1a, pggt1b, gmds, daam1a, robo3, prdm13, cyp26a1,
ap1g1, hrh3, cacng2b, snap29, adam19b, prdm12b, auts2a, unm_tw202, dscaml1, ntrk2b, lfng, cenpw, sat, chd7, epb41l5, cntn2, pitpnc1a, abhd12, nrp1a, npc2.1, pax2a, lamc1, celsr2, mafba, gli2a,
gli1, slc26a2, kmt2d, pknox1.1, pla2g6, capn1a, camk2a, prickle1b
